Organism: Homo sapiens
Source: ChEA3 tissue library, prostate
Content: genes co-expressed with the factor in samples of this tissue

Co-expressed genes (300):
NPTXR, ALDH6A1, SYNRG, TMEM198B, GSE1, ARHGAP6, TOM1L2, MTCL2, TLE3, GPT2, LONP2, GTF3C1, SPG11, SHROOM2, GNG7, SECISBP2L, PLA2G6, CIPC, ZNF75D, SLC7A8, TUB, ABAT, TSHZ1, NKX3-1, BCOR,
ACADSB, SPATA13, ADARB1, KIF1A, GLYR1, CDYL2, GRHL2, HID1, DUSP16, STEAP2, AMOT, SARM1, SLC30A4, PASK, CARNS1, RBL2, ARFGEF3, ANKRD24, CLK3, CBFA2T2, CHD3, USP54, MAGI1, TBC1D9, CABIN1,
PPP3CA, PI4KA, FYRD1, ZKSCAN1, ATOSA, NEO1, ACACA, KDM4B, SEMA6A, SUOX, ATN1, KCNC3, LIG3, DIP2C, PTK2B, AXIN2, GREB1, ZNF84, ERGIC1, FOXA1, NECAB3, ARHGEF37, WDR7, IVD, SIDT2,
ABHD2, MRTFB, PHF8, SYT7, GLB1L2, GABRB3, SLC26A1, FYCO1, ZBTB16, MLLT1, SLC45A3, LRBA, KLK4, FLCN, AL354822.1, VMAC, FAN1, NPDC1, CNDP2, KIAA1671, HOXB13, MECP2, TSPYL4, PRRC2B, PTGR3,
PLPP6, TRRAP, OGA, SRRM2, PGPEP1, TECPR1, ZNF862, BICRAL, EPHX2, POLI, AFF3, PTPRS, SNX19, SPDEF, ZZEF1, GATA2, EPM2AIP1, THNSL2, GGA1, CRACR2B, EPN2, PRR36, HDHD2, PLA2G4F, SNX18P23,
TBC1D16, RANBP10, ZXDC, SERINC5, BDH1, RABEP2, TMEM59L, NUDT16, SSPOP, SMAD9, CIRBP, HMG20B, STXBP6, COBL, PACSIN1, GRTP1, HPN, PITPNA, RAI1, BRD1, RP11-40A7.2, CHD6, ENDOD1, PHF12, ACAD8,
RHOB, AVL9, TBC1D10C, SCAMP4, LRRC26, AKAP1, FAM174B, PICK1, KMT2D, ARID2, TNRC6C, PSD4, MOAP1, NFIC, MCF2L, ZNF606, ANKHD1-EIF4EBP3, PNPLA7, TMPRSS2, AASS, WASF3, TUBGCP6, TBCD, CHRNA2, NAPA,
AL589743.1, NUMA1, PRKD1, CRTC1, DOP1B, PTGR2, ZMIZ1, VPS39, SACK1F, PAK4, AKAP11, CAMSAP3, MAST3, MANSC1, TSPYL1, MAPT, ZNF275, ATP6V0A1, TOB2, VPS26B, ARHGEF34P, PAN2, APLP1, SYNE4, RELCH,
KMT2C, ARVCF, ENTREP2, ZNF652, ZNF320, ZNF780B, SETD1B, CYP2C9, SETBP1, CLN8, SPECC1L, ZBTB42, TMTC2, PLPPR2, NEK9, CELF1, DYRK1B, TNRC6B, VPS37C, ZNRF3, FAM8A1, SEPTIN5, FRY, ABCA3, AFF4,
TRPM4, GOLGA2P7, SOCS7, ADGRL1, TMEM184A, ESRP2, TP53INP1, SUGP2, ERBB3, SRCAP, KLF9, LRCH4, MAF, KATNIP, MTERF4, MTND4P20, PTCH1, KIAA0319L, MAPK8IP1, GOLGA3, KBTBD11, PRUNE2, GLYATL1, MON2, SORD,
UBN2, ABCA2, FOXO3, EEF2K, ZNF217, CACNA1H, TTC12, KRABD2, PPFIBP2, MKLN1, MSI2, FAM234B, SIK2, ABCC1, ATG2B, CHAMP1, NSD1, RTL5, CAMKK2, CCDC57, CBX7, TBC1D24, SREBF1, DIRAS1, KMT5A,
SLC25A30, SNRPN, C1orf116, MTMR3, TSC2, RREB1, CNOT12, KIDINS220, MVB12B, ZNF10, TFDP2, ARHGAP44, PIAS2, TTC6, DDX17, SLC22A23, EVC, NKD1, FAM111A, KDM6A, EP300, CBX6, OSBPL5, COBLL1, MAML3

Transcription factor: TBX3 (T-box transcription factor 3)
